GO term: mRNA 5'-splice site recognition
Species: Schizosaccharomyces pombe
Database: Gene Ontology annotations
Description: Recognition of the intron 5'-splice site by components of the assembling spliceosome.
Identifier: GO:0000395
Synonyms: nuclear mRNA 5' splice site recognition; nuclear mRNA 5'-splice site recognition
Parent terms: is a mRNA splice site recognition; part of mRNA cis splicing, via spliceosome
Aspect: biological process
Evidence codes: IBA biological aspect of ancestor; IC inferred by curator; IEA electronic annotation; ISO sequence orthology

Genes annotated directly (16):
- luc7 (U1 snRNP-associated protein Luc7): involved in, IC
- prp39 (U1 snRNP-associated protein Prp39): involved in, IBA
- prp40 (U1 snRNP-associated protein Prp40): involved in, IC PMID:17264129
- smb1 (Sm snRNP core protein Smb1): involved in, IC PMID:17264129
- smd1 (Sm snRNP core protein Smd1): involved in, IC PMID:17264129
- smd2 (Sm snRNP core protein Smd2): involved in, IC PMID:17264129
- smd3 (Sm snRNP core protein Smd3): involved in, IC PMID:17264129
- sme1 (Sm snRNP core protein Sme1): involved in, IC PMID:17264129
- smf1 (Sm snRNP core protein Smf1): involved in, IC PMID:21386897
- smg1 (Sm snRNP core protein Smg1): involved in, IC PMID:17264129
- usp101 (U1 snRNP-associated protein Usp101): involved in, ISO
- usp102 (U1 snRNP-associated protein Usp102): involved in, IC PMID:17264129
- usp103 (U1 snRNP-associated protein Usp103): involved in, IEA; IBA
- usp107 (U1 snRNP-associated protein Usp107): involved in, IC PMID:17264129
- usp108 (U1 snRNP-associated protein Usp108): involved in, IC PMID:17264129
- usp109 (U1 snRNP-associated protein Usp109): involved in, IC PMID:17264129
